Organism: Canis lupus familiaris
Source: Gene Ontology annotations
Aspect: cellular component
Evidence codes: IBA biological aspect of ancestor; IEA electronic annotation

Genes annotated directly (2):
- ORC3 (origin recognition complex subunit 3): part of, IBA; IEA
- WDR18 (WD repeat domain 18): part of, IBA; IEA

GO term: nuclear pre-replicative complex
A protein-DNA complex assembled at eukaryotic DNA replication origins during late mitosis and G1, allowing the origin to become competent, or 'licensed', for replication. The complex normally includes the origin recognition complex (ORC), Cdc6, Cdt1 and the MiniChromosome Maintenance (Mcm2-7) proteins.
Identifier: GO:0005656
Synonyms: eukaryotic pre-replicative complex
Parent terms: is a pre-replicative complex; is a nuclear protein-containing complex; part of nucleoplasm
